Phenotype: Petechiae
Species: Homo sapiens
Database: Human Phenotype Ontology gene annotations
Description: Petechiae are pinpoint-sized reddish/purple spots, resembling a rash, that appear just under the skin or a mucous membrane when capillaries have ruptured and some superficial bleeding into the skin has happened. This term refers to an abnormally increased susceptibility to developing petechiae.
Identifier: HP:0000967
Parent terms: is a Macular purpura

Genes with this phenotype in their diseases (64):
- BCOR (BCL6 corepressor): Acute promyelocytic leukemia (ORPHA:520, frequent)
- CALR (calreticulin): Primary myelofibrosis (ORPHA:824, occasional)
- CASP10 (caspase 10): autoimmune lymphoproliferative syndrome type 2A (OMIM:603909)
- CD109 (CD109 molecule): Fetal and neonatal alloimmune thrombocytopenia (ORPHA:853, frequent)
- CLCN7 (Cl-/H+ antiporter 7): autosomal recessive osteopetrosis 4 (OMIM:611490, 1/1)
- DCLRE1B (DNA cross-link repair 1B): dyskeratosis congenita, autosomal recessive 8 (OMIM:620133, 1/3)
- DPP9 (dipeptidyl peptidase 9): hatipoglu immunodeficiency syndrome (OMIM:620331, 4/4)
- EMILIN1 (elastin microfibril interfacer 1): arterial tortuosity-bone fragility syndrome (OMIM:620908, 1/1)
- ETHE1 (ETHE1 persulfide dioxygenase): ethylmalonic encephalopathy (OMIM:602473, 5/8); Ethylmalonic encephalopathy (ORPHA:51188, frequent)
- ETV6 (ETS variant transcription factor 6): thrombocytopenia 5 (OMIM:616216)
- F8 (coagulation factor VIII): hemophilia A (OMIM:306700, 7/151)
- F9 (coagulation factor IX): hemophilia B (OMIM:306900, 2/31)
- FCGR2C (Fc gamma receptor IIc (gene/pseudogene)): Immune thrombocytopenia (ORPHA:3002, frequent)
- FERMT3 (FERM domain containing kindlin 3): leukocyte adhesion deficiency 3 (OMIM:612840)
- FIP1L1 (factor interacting with PAPOLA and CPSF1): Acute promyelocytic leukemia (ORPHA:520, frequent)
- FUCA1 (alpha-L-fucosidase 1): fucosidosis (OMIM:230000, 2/2)
- FYB1 (FYN binding protein 1): thrombocytopenia 3 (OMIM:273900, 1/5)
- GATA1 (GATA binding protein 1): thrombocytopenia, X-linked, with or without dyserythropoietic anemia (OMIM:300367); beta-thalassemia-X-linked thrombocytopenia syndrome (OMIM:314050)
- GBA1 (glucosylceramidase beta 1): Gaucher disease perinatal lethal (OMIM:608013)
- GFI1B (growth factor independent 1B transcriptional repressor): platelet-type bleeding disorder 17 (OMIM:187900)
- GIMAP5 (GTPase, IMAP family member 5): portal hypertension, noncirrhotic, 2 (OMIM:619463, 1/9)
- GNA14 (G protein subunit alpha 14): Kaposiform hemangioendothelioma (ORPHA:2122, frequent); Tufted angioma (ORPHA:1063, occasional)
- GNE (glucosamine (UDP-N-acetyl)-2-epimerase/N-acetylmannosamine kinase): thrombocytopenia 12 with or without myopathy (OMIM:620757, 2/2)
- GP1BA (glycoprotein Ib platelet subunit alpha): Bernard-Soulier syndrome, type A2, autosomal dominant (OMIM:153670); Bernard-Soulier syndrome (ORPHA:274, frequent); Fetal and neonatal alloimmune thrombocytopenia (ORPHA:853, frequent)
- GP1BB (glycoprotein Ib platelet subunit beta): Bernard-Soulier syndrome (ORPHA:274, frequent); Fetal and neonatal alloimmune thrombocytopenia (ORPHA:853, frequent)
- GP9 (glycoprotein IX platelet): Bernard-Soulier syndrome (ORPHA:274, frequent)
- HCK (HCK proto-oncogene, Src family tyrosine kinase): autoinflammation with pulmonary and cutaneous vasculitis (OMIM:620296, 1/1)
- HOXA11 (homeobox A11): radioulnar synostosis with amegakaryocytic thrombocytopenia 1 (OMIM:605432)
- IRF2BP2 (interferon regulatory factor 2 binding protein 2): Acute promyelocytic leukemia (ORPHA:520, frequent)
- ITGA2 (integrin subunit alpha 2): Fetal and neonatal alloimmune thrombocytopenia (ORPHA:853, frequent)
- ITGA2B (integrin subunit alpha 2b): platelet-type bleeding disorder 16 (OMIM:187800); Fetal and neonatal alloimmune thrombocytopenia (ORPHA:853, frequent)
- ITGB3 (integrin subunit beta 3): Fetal and neonatal alloimmune thrombocytopenia (ORPHA:853, frequent)
- ITPR3 (inositol 1,4,5-trisphosphate receptor type 3): immunodeficiency 133 (OMIM:621254, 1/1)
- JAK2 (Janus kinase 2): Primary myelofibrosis (ORPHA:824, occasional)
- LCP2 (lymphocyte cytosolic protein 2): immunodeficiency 81 (OMIM:619374, 1/1)
- MPL (MPL proto-oncogene, thrombopoietin receptor): Primary myelofibrosis (ORPHA:824, occasional)
- NABP1 (nucleic acid binding protein 1): Acute promyelocytic leukemia (ORPHA:520, frequent)
- NAGA (alpha-N-acetylgalactosaminidase): alpha-N-acetylgalactosaminidase deficiency type 2 (OMIM:609242, 1/1)
- NEU1 (neuraminidase 1): Congenital sialidosis type 2 (ORPHA:93400, occasional)
- NPM1 (nucleophosmin 1): Acute promyelocytic leukemia (ORPHA:520, frequent)
- NUMA1 (nuclear mitotic apparatus protein 1): Acute promyelocytic leukemia (ORPHA:520, frequent)
- OCLN (occludin): pseudo-TORCH syndrome 1 (OMIM:251290)
- PAN2 (poly(A) specific ribonuclease subunit PAN2): developmental delay with variable cardiac and renal congenital anomalies and dysmorphic facies (OMIM:621384, 1/1)
- PEPD (peptidase D): prolidase deficiency (OMIM:170100, 3/4)
- PLCG1 (phospholipase C gamma 1): immune dysregulation, autoimmunity, and autoinflammation (OMIM:620514, 1/1)
- PML (PML nuclear body scaffold): Acute promyelocytic leukemia (ORPHA:520, frequent)
- PRF1 (perforin 1): Familial hemophagocytic lymphohistiocytosis (ORPHA:540, frequent)
- PRKAR1A (protein kinase cAMP-dependent type I regulatory subunit alpha): Acute promyelocytic leukemia (ORPHA:520, frequent)
- PTPRJ (protein tyrosine phosphatase receptor type J): thrombocytopenia 10 (OMIM:620484, 1/2)
- RAB27A (RAB27A, member RAS oncogene family): Griscelli syndrome type 2 (ORPHA:79477, occasional)
- RARA (retinoic acid receptor alpha): Acute promyelocytic leukemia (ORPHA:520, frequent)
- RUNX1 (RUNX family transcription factor 1): hereditary thrombocytopenia and hematological cancer predisposition syndrome associated with RUNX1 (OMIM:601399, 1/1)
- SAMD9 (sterile alpha motif domain containing 9): MIRAGE syndrome (OMIM:617053, 1/11)
- STAT3 (signal transducer and activator of transcription 3): Acute promyelocytic leukemia (ORPHA:520, frequent)
- STAT5B (signal transducer and activator of transcription 5B): Acute promyelocytic leukemia (ORPHA:520, frequent)
- STX11 (syntaxin 11): Familial hemophagocytic lymphohistiocytosis (ORPHA:540, frequent)
- STXBP2 (syntaxin binding protein 2): Familial hemophagocytic lymphohistiocytosis (ORPHA:540, frequent)
- TBL1XR1 (TBL1X/Y related 1): Acute promyelocytic leukemia (ORPHA:520, frequent)
- TET2 (tet methylcytosine dioxygenase 2): Primary myelofibrosis (ORPHA:824, occasional)
- TREX1 (three prime repair exonuclease 1): Aicardi-Goutieres syndrome 1 (OMIM:225750, 1/1)
- UNC13D (unc-13 homolog D): Familial hemophagocytic lymphohistiocytosis (ORPHA:540, frequent)
- USP18 (ubiquitin specific peptidase 18): pseudo-TORCH syndrome 2 (OMIM:617397, 3/5)
- WAS (WASP actin nucleation promoting factor): Wiskott-Aldrich syndrome (OMIM:301000, 2/2); Wiskott-Aldrich syndrome (ORPHA:906, frequent); thrombocytopenia 1 (OMIM:313900)
- ZBTB16 (zinc finger and BTB domain containing 16): Acute promyelocytic leukemia (ORPHA:520, frequent)

Genes in whose patients this phenotype was looked for and not seen (1):
- LYZ (lysozyme): hereditary systemic amyloidosis 5 (OMIM:620658, 0/1)
